# negative regulation of heterochromatin formation

Organism: Dictyostelium discoideum
Source: Gene Ontology annotations
Aspect: biological process
Evidence codes: IBA biological aspect of ancestor

Any process that stops, prevents, or reduces the frequency, rate or extent of heterochromatin formation.

Genes annotated directly (1):
- DDB_G0268158 (PHD zinc finger-containing protein): involved in, IBA

Further genes annotated to more specific terms (1):
- eriA (RNA exonuclease)

Identifier: GO:0031452
Synonyms: chromatin decompaction; chromatin decondensation; down regulation of heterochromatin formation; down-regulation of heterochromatin formation; downregulation of heterochromatin formation; negative regulation of heterochromatin assembly
Parent terms: is a positive regulation of gene expression; is a regulation of heterochromatin formation; is a negative regulation of heterochromatin organization
Regulates: negatively regulates heterochromatin formation
Child terms with annotated genes: negative regulation of regulatory ncRNA-mediated heterochromatin formation (1)
